cellular response to endogenous stimulus
Homo sapiens, Harmonizome dataset GO Biological Process Annotations 2015

Any process that results in a change in state or activity of a cell (in terms of movement, secretion, enzyme production, gene expression, etc.) as a result of a stimulus arising within the organism. (Gene Ontology, GO_0071495)

Link: http://amigo.geneontology.org/amigo/term/GO:0071495
Set type: biological process

Genes (530):
AACS, AANAT, ABL1, ACAP2, ACOD1, ACSL6, ACVR1, ACVR2A, ACVRL1, ADAMTS12, ADAMTS7, ADCY1, ADCY2, ADCY3, ADCY4, ADCY5, ADCY6, ADCY7, ADCY8, ADCY9, ADCYAP1, ADIPOQ, ADRA2A, AGTR2, AIF1,
AKAP6, AKAP9, AKR1C1, AKR1C2, AKR1C3, AKR1C4, AKT1, AKT2, ANKRD1, ANXA1, AOC1, APAF1, APEX1, APLP1, APOB, APOBEC1, APRT, AQP1, AQP4, AQP8, AQP9, ARG1, ARHGEF2, ASNS, ASS1,
ATP1A1, ATP1A2, ATP1A3, ATP2B4, AVPR1A, AVPR1B, AVPR2, BAD, BAG4, BCAS3, BCL2L1, BDNF, BECN1, BLK, BLM, BMP2, BRCA1, C2CD5, CACNA1H, CAD, CALCA, CAMP, CAPN10, CAPN2, CASP9,
CASQ2, CAV1, CCDC62, CCKAR, CCL2, CCL5, CD44, CDH1, CEBPB, CER1, CFTR, CHEK1, CIB1, CLEC3B, COL16A1, COL1A1, COL1A2, COL2A1, COL3A1, COL4A1, COL4A2, COL5A2, COL6A1, CPEB1, CPEB2,
CPEB3, CPEB4, CPS1, CRH, CRHBP, CRHR1, CRHR2, CRIPTO, CSK, CTNNA1, CTNNB1, CTSB, CTSH, CTSL, CTSS, CX3CR1, CXCL8, CYBA, CYP11A1, CYP11B1, CYP11B2, CYP17A1, DAB2, DAB2IP, DDC,
DENND4C, DIAPH1, DLL4, DLX5, DMTN, DNMT1, DNMT3A, DNMT3B, DRD1, DRD5, DSTYK, DUSP1, EDN1, EEF1A1, EGFR, EGR1, EGR2, EGR3, EGR4, EHD1, ELK1, EME1, ENPP1, EPB41L5, ESR1,
FBH1, FBN1, FBXO32, FECH, FER, FFAR4, FGB, FGR, FLT3, FOS, FOSB, FOSL2, FOXO1, FYN, GABRA1, GABRB1, GABRB2, GABRB3, GABRG2, GAREM1, GAS2L1, GATA1, GATA3, GATA4, GATA5,
GATA6, GCG, GCGR, GCK, GDF2, GFPT1, GHR, GHRHR, GHSR, GLP1R, GLP2R, GNB1, GNB2, GNB3, GNB4, GNG10, GNG11, GNG12, GNG13, GNG2, GNG3, GNG4, GNG5, GNG7, GNG8,
GNRHR, GOT1, GPD1, GPER1, GPLD1, GPR173, GPR22, GSK3A, GSTM2, H2AZ1, HAS1, HAS2, HCK, HCN1, HCN2, HCN3, HCN4, HCRTR1, HCRTR2, HDAC5, HDAC9, HEY1, HEYL, HMGCS1, HRH1,
HSP90B1, HTR1B, HYAL1, HYAL2, ICAM1, IGFBP2, IGFBP5, IGFBP7, IL10, IL1RN, IL6, INHBA, INHBB, INPP5K, INSR, IPO5, IQGAP1, IRS1, IRS2, ISL1, ITGA2, ITGB1BP1, ITPR2, JUN, JUNB,
JUND, JUP, KAT2B, KAT5, KCNE1, KCNJ11, KCNQ1, KIDINS220, KIT, KLF1, KLF10, KLF11, KLF15, KLF2, KLF3, KLF4, KLF5, KLF9, LAMTOR1, LAMTOR2, LAMTOR3, LAMTOR4, LAMTOR5, LCK, LHCGR,
LHX1, LIMS1, LMO2, LPIN1, LRRK2, LYN, MAGI2, MAPK7, MAS1, MAX, MCM7, MDM2, MED1, MEF2C, MGARP, MICALL1, MMP2, MMP3, MSTN, MSX1, MSX2, MTUS1, MUS81, MYO5A, MYOD1,
MYOG, NCF2, NCOA1, NCOA2, NCOA3, NEURL1, NFKB1, NKX3-1, NKX6-1, NOD2, NOG, NOTCH1, NOX4, NPC1, NPFFR1, NPFFR2, NR1H4, NR3C1, NR4A1, NSMF, NTRK1, NTRK2, OCSTAMP, OPRM1, OXTR,
P2RX4, P2RY11, PAK1, PARP1, PAX2, PAX6, PAX8, PCSK9, PDCD5, PDE2A, PDE3A, PDE3B, PDE4B, PDE4D, PDGFC, PDGFD, PDGFRA, PDGFRB, PDPK1, PDXP, PELP1, PGF, PHOX2B, PID1, PIK3R1,
PIK3R2, PKLR, PLA2G1B, PLAT, PLCG1, PLOD3, POR, PPARG, PPARGC1A, PPAT, PPP1R9B, PRKACA, PRKACB, PRKACG, PRKAR1A, PRKAR1B, PRKAR2A, PRKAR2B, PRKCI, PRKDC, PRKN, PTGDR, PTGER2, PTGFR, PTGS2,
QRFPR, RAB10, RAB12, RAB13, RAB31, RAB35, RAB8A, RAB8B, RAD51, RAMP2, RAMP3, RAP1A, RAP1B, RAPGEF1, RAPGEF2, RAPGEF3, RARA, RELA, REST, RHOQ, RIPK2, ROBO2, RPTOR, RRAGA, RRAGB,
RRAGC, RRAGD, RUNX1, RUNX2, RUVBL2, RYR1, RYR2, RYR3, SCX, SELENOS, SERPINB9, SERPINF1, SETX, SFRP1, SH3BP4, SIGLEC15, SIK2, SIRT2, SLC25A33, SLC26A3, SLC26A6, SLC2A4, SLC34A1, SLC38A9, SLC5A5,
SLC6A4, SLC8A1, SLC8A3, SLC9A1, SLIT2, SLIT3, SLX4, SMAD1, SMAD5, SMAD7, SMYD3, SNAI2, SNCA, SOCS1, SOCS2, SOD1, SORBS1, SOST, SOX5, SOX6, SOX9, SPIDR, SRC, SSH1, SSTR1,
SSTR2, SSTR3, SSTR4, SSTR5, STAR, STAT1, STAT3, STAT5B, STC1, STK16, STMN2, TBC1D4, TBX1, TFAP4, TGFB1, TGFBR1, TH, TLR2, TMEM100, TNC, TNF, TNFRSF1A, TNFSF4, TNMD, TREM2,
TRIB3, TRIM24, TRIM63, TRPV1, UBE2B, UBE2L3, UBR1, UBR2, UCN2, UCP2, UCP3, UGT1A1, UGT1A10, UGT1A3, UGT1A4, UGT1A5, UGT1A6, UGT1A7, UGT1A8, UGT1A9, UGT2A3, UGT2B10, UGT2B11, UGT2B15, UGT2B17,
UGT2B28, UGT2B4, UGT2B7, UGT3A1, UGT3A2, UGT8, UMODL1, URI1, UROS, USF1, VAMP2, VIL1, WBP2, WDTC1, WNT1, WNT10A, WNT10B, WNT2, WNT4, WNT5A, WNT7A, WT1, WWOX, XBP1, XCL1,
YES1, YWHAG, ZEB1, ZNF703, ZPR1
